autosomal recessive dyskeratosis congenita 3
Rattus norvegicus, Rat Genome Database disease ontology annotations

A dyskeratosis congenita that has material basis in an autosomal recessive mutation of the WRAP53 gene on chromosome 17p13.1.

Identifier: DOID:0070019
Synonyms: DKCB3; WRAP53-RELATED CONDITION
Parent terms: is a Autosomal Recessive Dyskeratosis Congenita
Evidence codes: ISO sequence orthology

Genes annotated directly (2):
- Tp53 (tumor protein p53): ISO from ClinVar PMID:28492532
- Wrap53 (WD repeat containing, antisense to TP53): ISO from OMIM; ISO from ClinVar PMID:20301779
